regulation of vasculogenesis
Bos taurus, Gene Ontology annotations

Any process that modulates the frequency, rate or extent of vasculogenesis.

Identifier: GO:2001212
Synonyms: regulation of vascular morphogenesis
Parent terms: is a regulation of cell differentiation
Regulates: regulates vasculogenesis
Child terms with annotated genes: negative regulation of vasculogenesis (1); positive regulation of vasculogenesis (7)
Aspect: biological process
Evidence codes: ISS sequence or structural similarity

Genes annotated directly (1):
- EMP2 (epithelial membrane protein 2): involved in, ISS

Further genes annotated to more specific terms (8):
CD34 DSP KDR RAP1A RAPGEF2 RIN2 TMEM100 UCN2
